muscle hypertrophy
Homo sapiens, Harmonizome dataset GO Biological Process Annotations 2015

The muscle system process that results in enlargement or overgrowth of all or part of a muscle organ due to an increase in the size of its muscle cells. Physiological hypertrophy is a normal process during development (it stops in cardiac muscle after adolescence) and can also be brought on in response to demand. In athletes cardiac and skeletal muscles undergo hypertrophy stimulated by increasing muscle activity on exercise. Smooth muscle cells in the uterus undergo hypertrophy during pregnancy. (Gene Ontology, GO_0014896)

Link: http://amigo.geneontology.org/amigo/term/GO:0014896
Set type: biological process

Genes (18):
CAMTA2, CSRP3, CYBA, GATA4, GATA6, HDAC4, HEY2, HTR2B, IGF1, INPP5F, KDM4A, KLF15, MEF2C, MYOC, NPPA, RYR2, TCAP, TTN
